enlarged kidney
Mus musculus, Mouse Genome Informatics, Mammalian Phenotype annotations of single-gene genotypes

larger than average size of the kidney

Identifier: MP:0003068
Synonyms: increased kidney size; nephromegaly; renal enlargement
Parent terms: is a abnormal kidney size; is a organomegaly
Child terms with annotated genes: increased kidney weight (119)

Genes whose perturbation gives this phenotype (235):
- Timm13 (translocase of inner mitochondrial membrane 13): Timm13<em1(IMPC)Tcp>/Timm13<+>
- Tnfrsf11b: Tnfrsf11b<em1(IMPC)Mbp>/Tnfrsf11b<em1(IMPC)Mbp>
- Bcat2: Bcat2<tm1.2Clyn>/Bcat2<tm1.2Clyn> PMID:17767905
- Lancl2: Lancl2<tm2b(KOMP)Wtsi>/Lancl2<tm2b(KOMP)Wtsi>
- Tulp3: Tulp3<m1Kflj>/Tulp3<m1Kflj> PMID:30799240
- Fmo5: Fmo5<em1(IMPC)Mbp>/Fmo5<em1(IMPC)Mbp>
- Gpc3: Gpc3<tm1Fil>/Y PMID:10402475
- Sclt1: Sclt1<Tg(CAG-sb10)1Dla>/Sclt1<Tg(CAG-sb10)1Dla> PMID:28486600
- Il1r1: Il1r1<em1(IMPC)Ccpcz>/Il1r1<em1(IMPC)Ccpcz>
- Rpe: Rpe<em1(IMPC)Mbp>/Rpe<+>
- Ndrg3: Ndrg3<em1(IMPC)Mbp>/Ndrg3<+>
- Grn: Grn<tm1.1Aidi>/Grn<tm1.1Aidi> PMID:30271659
- Krt2: Krt2<tm1b(KOMP)Wtsi>/Krt2<tm1b(KOMP)Wtsi>
- Lrrtm2 (leucine rich repeat transmembrane neuronal 2): Lrrtm2<em1(IMPC)Mbp>/Lrrtm2<em1(IMPC)Mbp>
- Atp8b1: Atp8b1<em1(IMPC)Tcp>/Atp8b1<em1(IMPC)Tcp>
- Ebf1: Ebf1<em1(IMPC)Mbp>/Ebf1<+>
- Fryl (FRY like transcription coactivator): Fryl<Gt(Ayu21-T312)Imeg>/Fryl<Gt(Ayu21-T312)Imeg> PMID:29409347
- Tgfbr2 (transforming growth factor, beta receptor II): Tgfbr2<em1(IMPC)Rbrc>/Tgfbr2<+>
- Slc26a9: Slc26a9<em1(IMPC)Mbp>/Slc26a9<+>
- Slc3a1: Slc3a1<tm1.1(KOMP)Vlcg>/Slc3a1<tm1.1(KOMP)Vlcg>
- Lep: Lep<ob>/Lep<ob> PMID:20634301
- Afdn: Afdn<em1(IMPC)Mbp>/Afdn<+>
- Paqr5: Paqr5<em1(IMPC)Ccpcz>/Paqr5<em1(IMPC)Ccpcz>
- Upk1a: Upk1a<em2Mgef>/Upk1a<em2Mgef> PMID:36042152
- Timp3: Timp3<tm1Osya>/Timp3<tm1Osya> PMID:16778336
- Rit1: Rit1<em1(IMPC)Mbp>/Rit1<em1(IMPC)Mbp>
- Il21r: Il21r<em1(IMPC)Mbp>/Il21r<em1(IMPC)Mbp>
- B9d1: B9d1<tm1a(EUCOMM)Wtsi>/B9d1<tm1a(EUCOMM)Wtsi> PMID:21763481
- Six1 (sine oculis-related homeobox 1): Six1<em1(IMPC)Mbp>/Six1<+>
- Lepr: Lepr<db>/Lepr<db> PMID:36863097
- Chd5: Chd5<em1(IMPC)Mbp>/Chd5<em1(IMPC)Mbp>
- Alms1: Alms1<Gt(XH152)Byg>/Alms1<Gt(XH152)Byg> PMID:16000322
- Wdhd1: Wdhd1<em1(IMPC)Rbrc>/Wdhd1<+>
- Cacna1g: Cacna1g<em1(IMPC)Mbp>/Cacna1g<em1(IMPC)Mbp>
- Fbxo5: Fbxo5<em1(IMPC)Mbp>/Fbxo5<+>
- Tcf21: Tcf21<em1(IMPC)Mbp>/Tcf21<+>
- Itch (itchy, E3 ubiquitin protein ligase): Itch<tm1b(EUCOMM)Hmgu>/Itch<tm1b(EUCOMM)Hmgu>
- Edc3: Edc3<em1(IMPC)Tcp>/Edc3<+>
- Or9g4: Or9g4<em1(IMPC)Mbp>/Or9g4<em1(IMPC)Mbp>
- Dhx8: Dhx8<em1(IMPC)Mbp>/Dhx8<+>
- Hif1an: Hif1an<em1(IMPC)Mbp>/Hif1an<em1(IMPC)Mbp>
- Sptbn1: Sptbn1<tm1Mish>/Sptbn1<+> PMID:20739274
- Ebf2: Ebf2<em1(IMPC)Mbp>/Ebf2<+>
- Slc30a4: Slc30a4<em1(IMPC)Tcp>/Slc30a4<em1(IMPC)Tcp>
- Pramel1: Pramel1<em1(IMPC)Tcp>/Pramel1<em1(IMPC)Tcp>
- Arhgef16: Arhgef16<em1(IMPC)Mbp>/Arhgef16<em1(IMPC)Mbp>
- Spred2: Spred2<em1(IMPC)Mbp>/Spred2<em1(IMPC)Mbp>
- Zfand6: Zfand6<em1(IMPC)Mbp>/Zfand6<em1(IMPC)Mbp>
- Chsy3: Chsy3<em2(IMPC)Mbp>/Chsy3<em2(IMPC)Mbp>
- Lama5: Lama5<tm3Jhm>/Lama5<tm3Jhm> PMID:16790509
- Stag1: Stag1<em1(IMPC)Mbp>/Stag1<+>
- Fgd5: Fgd5<em1(IMPC)Mbp>/Fgd5<+>
- Ighmbp2: Ighmbp2<em1(IMPC)Tcp>/Ighmbp2<+>
- Calcoco1: Calcoco1<em1(IMPC)H>/Calcoco1<em1(IMPC)H>
- Ambn: Ambn<em1(IMPC)Mbp>/Ambn<em1(IMPC)Mbp>
- Bcl2: Bcl2<tm1Sjk>/Bcl2<tm1Sjk> PMID:8402909
- Nt5e: Nt5e<em1(IMPC)Mbp>/Nt5e<em1(IMPC)Mbp>
- Plxnb1: Plxnb1<tm1.1Ltam>/Plxnb1<tm1.1Ltam> PMID:21035938; Plxnb1<tm1Rkun>/Plxnb1<tm1Rkun> PMID:18799546
- Trim9: Trim9<em1(IMPC)Ccpcz>/Trim9<em1(IMPC)Ccpcz>
- H4c16: H4c16<em1(IMPC)Mbp>/H4c16<em1(IMPC)Mbp>
- Vps33a: Vps33a<em2(IMPC)Tcp>/Vps33a<+>
- Col6a3: Col6a3<em1(IMPC)Tcp>/Col6a3<em1(IMPC)Tcp>
- Maf (MAF bZIP transcription factor): Maf<em1(IMPC)Mbp>/Maf<+>
- Mink1: Mink1<em1(IMPC)Tcp>/Mink1<em1(IMPC)Tcp>
- Ybx3: Ybx3<em1(IMPC)Rbrc>/Ybx3<em1(IMPC)Rbrc>
- Ica1: Ica1<tm1b(EUCOMM)Wtsi>/Ica1<tm1b(EUCOMM)Wtsi>
- Rbbp4: Rbbp4<em1(IMPC)Mbp>/Rbbp4<+>
- Scarb2: Scarb2<em2(IMPC)Tcp>/Scarb2<em2(IMPC)Tcp>
- H1f0: H1f0<em1(IMPC)Mbp>/H1f0<em1(IMPC)Mbp>
- Dis3l: Dis3l<em1(IMPC)Ccpcz>/Dis3l<+>
- Slc41a3: Slc41a3<tm1a(KOMP)Wtsi>/Slc41a3<tm1a(KOMP)Wtsi> PMID:27349617
- Rtn4rl2: Rtn4rl2<em1(IMPC)Mbp>/Rtn4rl2<em1(IMPC)Mbp>
- Fads2: Fads2<tm1Mtna>/Fads2<tm1Mtna> PMID:19351970
- Gnptab: Gnptab<em1(IMPC)Mbp>/Gnptab<+>
- Gcgr: Gcgr<tm1.1(KOMP)Vlcg>/Gcgr<tm1.1(KOMP)Vlcg>
- Msto1: Msto1<em1(IMPC)Tcp>/Msto1<+>
- Sirpd: Sirpd<em1(IMPC)Mbp>/Sirpd<em1(IMPC)Mbp>
- Cdc42: Cdc42<tm1b(EUCOMM)Hmgu>/Cdc42<+>
- Tmem150b: Tmem150b<em1(IMPC)Ccpcz>/Tmem150b<em1(IMPC)Ccpcz>
- Zbed4: Zbed4<tm1.1(KOMP)Mbp>/Zbed4<+>
- Sptb: Sptb<m1Jus>/Sptb<m1Jus>
- Cep85l: Cep85l<em1(IMPC)Mbp>/Cep85l<em1(IMPC)Mbp>
- Bscl2: Bscl2<tm1.1Lchan>/Bscl2<tm1.1Lchan> PMID:22269949
- Ecscr: Ecscr<tm1.1(KOMP)Vlcg>/Ecscr<tm1.1(KOMP)Vlcg>
- Amer1: Amer1<tm1.2Nbar>/Y PMID:21571217
- Sugp1 (SURP and G patch domain containing 1): Sugp1<em1(IMPC)Mbp>/Sugp1<+>
- Fah: Fah<tm1Mgo>/Fah<tm1Mgo> PMID:18598944; Fah<tm1Mgo>/Fah<tm1Mgo> PMID:7545495; Fah<em1(IMPC)Mbp>/Fah<+>
- Adrb2: Adrb2<em1(IMPC)Mbp>/Adrb2<em1(IMPC)Mbp>
- Fa2h (fatty acid 2-hydroxylase): Fa2h<em1(IMPC)Mbp>/Fa2h<em1(IMPC)Mbp>
- Myo1e: Myo1e<tm1.1Flv>/Myo1e<tm1.1Flv> PMID:19005011
- Fosb (Fos B proto-oncogene, AP-1 transcription factor subunit): Fosb<tm1b(KOMP)Wtsi>/Fosb<tm1b(KOMP)Wtsi>
- Gulo: Gulo<sfx>/Gulo<sfx> PMID:11062347
- Ift88: Ift88<Tg737Rpw>/Ift88<Tg737Rpw> PMID:8191288
- Cdh11: Cdh11<em1(IMPC)Mbp>/Cdh11<em1(IMPC)Mbp>
- Foxc1: Foxc1<ch>/Foxc1<ch> PMID:5500588
- Col27a1: Col27a1<em1(IMPC)Mbp>/Col27a1<+>
- MGI:3641657: Gm10800<em1(IMPC)Mbp>/Gm10800<em1(IMPC)Mbp>
- Epha3: Epha3<em1(IMPC)Mbp>/Epha3<em1(IMPC)Mbp>
- Zfp281: Zfp281<em1(IMPC)Mbp>/Zfp281<+>
- Acvr2b: Acvr2b<tm1.1(KOMP)Vlcg>/Acvr2b<+>
- Tns1: Tns1<tm1Efu>/Tns1<tm1Efu> PMID:9087448
- Obp2b: Obp2b<em1(IMPC)Kmpc>/Obp2b<em1(IMPC)Kmpc>
- Serpina5: Serpina5<em1(IMPC)Mbp>/Serpina5<em1(IMPC)Mbp>
- Msh3: Msh3<em1(IMPC)Mbp>/Msh3<em1(IMPC)Mbp>
- Vamp5: Vamp5<tm1(KOMP)Vlcg>/Vamp5<tm1(KOMP)Vlcg> PMID:29330887
- Pkd1: Pkd1<m1Bei>/Pkd1<m1Bei> PMID:11818962; Pkd1<tm1Jzh>/Pkd1<tm1Jzh> PMID:9326937; Pkd1<tm1Hung>/Pkd1<tm1Hung> PMID:16400024; 4 more
- Evi2b: Evi2b<tm1.1(KOMP)Vlcg>/Evi2b<tm1.1(KOMP)Vlcg>
- Arhgef17: Arhgef17<em1(IMPC)Bay>/Arhgef17<em1(IMPC)Bay>
- Sinhcaf: Sinhcaf<em1(IMPC)Ccpcz>/Sinhcaf<+>
- Sox21: Sox21<em1(IMPC)Mbp>/Sox21<em1(IMPC)Mbp>
- Wnt2b: Wnt2b<tm1b(EUCOMM)Wtsi>/Wnt2b<tm1b(EUCOMM)Wtsi>
- Zfp503: Zfp503<em1(IMPC)Mbp>/Zfp503<+>
- Clcnkb: Clcnkb<em1(IMPC)Mbp>/Clcnkb<em1(IMPC)Mbp>
- Ebna1bp2: Ebna1bp2<em1(IMPC)Tcp>/Ebna1bp2<+>
- Plcb1: Plcb1<em1(IMPC)Mbp>/Plcb1<+>
- Aqp11: Aqp11<tm1Lex>/Aqp11<tm1Lex> PMID:16107722
- Plxnc1 (plexin C1): Plxnc1<em1(IMPC)Mbp>/Plxnc1<em1(IMPC)Mbp>
- Crlf2: Crlf2<em1(IMPC)Mbp>/Crlf2<em1(IMPC)Mbp>
- Tagap1: Tagap1<em1(IMPC)Tcp>/Tagap1<+>
- Gapvd1: Gapvd1<em1(IMPC)Mbp>/Gapvd1<+>
- Pkd2: Pkd2<tm1Som>/Pkd2<tm2Som> PMID:20093497
- Nek8: Nek8<jck>/Nek8<jck> PMID:12405636; Nek8<tm1Bei>/Nek8<jck> PMID:23274954
- Tgfbr3: Tgfbr3<em1(IMPC)Mbp>/Tgfbr3<+>
- Bicc1: Bicc1<jcpk-bpk>/Bicc1<jcpk-bpk> PMID:8341011; Bicc1<jcpk-bpk>/Bicc1<jcpk-bpk> PMID:8887273; Bicc1<jcpk>/Bicc1<jcpk-bpk> PMID:8887273; 1 more
- Rtl5 (retrotransposon Gag like 5): Rtl5<em1(IMPC)Mbp>/Y
- Rnaset2b: Rnaset2b<tm1b(EUCOMM)Hmgu>/Rnaset2b<tm1b(EUCOMM)Hmgu>
- Vstm2a: Vstm2a<em1(IMPC)Mbp>/Vstm2a<em1(IMPC)Mbp>
- Hps1 (HPS1, biogenesis of lysosomal organelles complex 3 subunit 1): Hps1<ep>/Hps1<ep> PMID:115747
- Npas2: Npas2<em1(IMPC)Mbp>/Npas2<em1(IMPC)Mbp>
- Erap1: Erap1<tm1Dgen>/Erap1<tm1Dgen>
- Spz1: Spz1<em1(IMPC)Mbp>/Spz1<em1(IMPC)Mbp>
- 6430548M08Rik: 6430548M08Rik<em1(IMPC)Mbp>/6430548M08Rik<em1(IMPC)Mbp>
- Vamp4: Vamp4<em1(IMPC)Ccpcz>/Vamp4<em1(IMPC)Ccpcz>
- Igf2r: Igf2r<tm2Arge>/Igf2r<+> PMID:8806828; Igf2r<tm1Arge>/Igf2r<+> PMID:8806828; Igf2r<tm2Arge>/Igf2r<tm2Arge> PMID:8806828; 1 more
- Ephb1: Ephb1<em1(IMPC)Mbp>/Ephb1<em1(IMPC)Mbp>
- Agpat2: Agpat2<em1(IMPC)Ccpcz>/Agpat2<+>
- Bmp4: Bmp4<tm2Blh>/Bmp4<+> PMID:16624858
- Trim58: Trim58<em1(IMPC)Mbp>/Trim58<em1(IMPC)Mbp>
- Cuta: Cuta<em1(IMPC)Mbp>/Cuta<em1(IMPC)Mbp>
- Tph2: Tph2<em1(IMPC)Mbp>/Tph2<+>
- Wwtr1: Wwtr1<tm1Whun>/Wwtr1<tm1Whun> PMID:17251353; Wwtr1<tm1Benj>/Wwtr1<tm1Benj> PMID:17636028; Wwtr1<tm1Hku>/Wwtr1<tm1Hku> PMID:18172001; 1 more
- Fam32a: Fam32a<em1(IMPC)Mbp>/Fam32a<+>
- Aadac: Aadac<em1(IMPC)Mbp>/Aadac<em1(IMPC)Mbp>
- Efna5: Efna5<tm1b(EUCOMM)Wtsi>/Efna5<tm1b(EUCOMM)Wtsi>
- Pnkp (polynucleotide kinase 3'- phosphatase): Pnkp<em1(IMPC)Mbp>/Pnkp<+>
- Cxcr4: Cxcr4<em1(IMPC)Mbp>/Cxcr4<+>
- Sbf1: Sbf1<em1(IMPC)Mbp>/Sbf1<em1(IMPC)Mbp>
- Hmx2: Hmx2<tm1.1(KOMP)Vlcg>/Hmx2<tm1.1(KOMP)Vlcg>
- Adamts1: Adamts1<tm1Dgen>/Adamts1<tm1Dgen>
- Stim1: Stim1<em1(IMPC)Mbp>/Stim1<+>
- C1ql2: C1ql2<em1(IMPC)Mbp>/C1ql2<em1(IMPC)Mbp>
- Prkab1: Prkab1<tm1b(KOMP)Wtsi>/Prkab1<tm1b(KOMP)Wtsi>
- Btg1: Btg1<em1(IMPC)Mbp>/Btg1<em1(IMPC)Mbp>
- Cacna2d2: Cacna2d2<em1(IMPC)Mbp>/Cacna2d2<+>
- Gpld1: Gpld1<tm1.1(KOMP)Vlcg>/Gpld1<tm1.1(KOMP)Vlcg>
- Khsrp (KH-type splicing regulatory protein): Khsrp<em1(IMPC)Mbp>/Khsrp<em1(IMPC)Mbp>
- Rpl12: Rpl12<em1(IMPC)Mbp>/Rpl12<+>
- Lgi3 (leucine-rich repeat LGI family, member 3): Lgi3<em1(IMPC)Mbp>/Lgi3<em1(IMPC)Mbp>
- Slc37a4: Slc37a4<tm1Jyc>/Slc37a4<tm1Jyc> PMID:12925567
- Tcf25: Tcf25<em1(IMPC)Mbp>/Tcf25<em1(IMPC)Mbp>
- Nme2: Nme2<tm1.1(KOMP)Vlcg>/Nme2<tm1.1(KOMP)Vlcg>
- Dmp1: Dmp1<tm1.1(KOMP)Vlcg>/Dmp1<tm1.1(KOMP)Vlcg>
- Gak: Gak<em1(IMPC)Ccpcz>/Gak<+>
- Padi4: Padi4<em1(IMPC)Mbp>/Padi4<em1(IMPC)Mbp>
- Mks1: Mks1<krc>/Mks1<krc> PMID:19776033; Mks1<hlb614>/Mks1<hlb614> PMID:21045211; Mks1<tm1a(EUCOMM)Wtsi>/Mks1<tm1a(EUCOMM)Wtsi> PMID:23454480
- Pde1a: Pde1a<em1Cjwa>/Pde1a<em1Cjwa> PMID:28750036; Pde1a<em2Cjwa>/Pde1a<em2Cjwa> PMID:28750036
- Hsd11b2: Hsd11b2<tm1Yko>/Hsd11b2<tm1Yko> PMID:10074485
- Notch3: Notch3<tm1.1(KOMP)Vlcg>/Notch3<tm1.1(KOMP)Vlcg>
- Katnal1: Katnal1<em1(IMPC)Tcp>/Katnal1<+>
- Ccn3: Ccn3<em1(IMPC)Mbp>/Ccn3<em1(IMPC)Mbp>
- Ffar3: Ffar3<em1(IMPC)Mbp>/Ffar3<em1(IMPC)Mbp>
- Pdk2 (pyruvate dehydrogenase kinase, isoenzyme 2): Pdk2<em1(IMPC)Mbp>/Pdk2<em1(IMPC)Mbp>
- Hmbox1: Hmbox1<em1(IMPC)Tcp>/Hmbox1<em1(IMPC)Tcp>
- Adamts18: Adamts18<tm1(KOMP)Vlcg>/Adamts18<tm1(KOMP)Vlcg> PMID:31242448
- Spink13 (serine peptidase inhibitor, Kazal type 13): Spink13<em1(IMPC)Ccpcz>/Spink13<em1(IMPC)Ccpcz>
- Mpzl3: Mpzl3<tm1Tacz>/Mpzl3<tm1Tacz> PMID:23715724
- Klhl6: Klhl6<em1(IMPC)Ccpcz>/Klhl6<em1(IMPC)Ccpcz>
- Cnot7: Cnot7<em1(IMPC)Rbrc>/Cnot7<em1(IMPC)Rbrc>
- Lx: Lx/Lx PMID:24539709
- Iglon5: Iglon5<em1(IMPC)Mbp>/Iglon5<em1(IMPC)Mbp>
- Trex1: Trex1<em1(IMPC)Ccpcz>/Trex1<+>
- Nol3: Nol3<em1(IMPC)Mbp>/Nol3<em1(IMPC)Mbp>
- Bicdl2: Bicdl2<em1(IMPC)Mbp>/Bicdl2<em1(IMPC)Mbp>
- Faim2: Faim2<tm1Dgen>/Faim2<tm1Dgen>; Faim2<em1(IMPC)Ccpcz>/Faim2<em1(IMPC)Ccpcz>
- Rhpn1: Rhpn1<tm1Ktry>/Rhpn1<tm1Ktry> PMID:25071083
- 2610008E11Rik: 2610008E11Rik<em1(IMPC)Mbp>/2610008E11Rik<em1(IMPC)Mbp>
- Nphs1 (nephrosis 1, nephrin): Nphs1<tm1Ktry>/Nphs1<tm1Ktry> PMID:11136707
- Esrp1: Esrp1<em1(IMPC)Mbp>/Esrp1<+>
- Kcnh6: Kcnh6<tm1.1(KOMP)Vlcg>/Kcnh6<tm1.1(KOMP)Vlcg>
- Robo2: Robo2<em1(IMPC)Mbp>/Robo2<+>
- Plg: Plg<tm1Dco>/Plg<tm1Dco> PMID:7586361
- Gcdh: Gcdh<tm1Dmk>/Gcdh<tm1Dmk> PMID:11854167
- 2510009E07Rik: 2510009E07Rik<em1(IMPC)Ccpcz>/2510009E07Rik<em1(IMPC)Ccpcz>
- Cys1 (cystin 1): Cys1<cpk>/Cys1<cpk> PMID:3404974; Cys1<cpk>/Cys1<cpk> PMID:6624875; Cys1<cpk>/Cys1<cpk> PMID:8800407; 2 more
- Zfp469: Zfp469<em1(IMPC)Mbp>/Zfp469<em1(IMPC)Mbp>
- Acot3: Acot3<em1(IMPC)Mbp>/Acot3<em1(IMPC)Mbp>
- Cx3cr1: Cx3cr1<em1(IMPC)Mbp>/Cx3cr1<em1(IMPC)Mbp>
- Naa10: Naa10<em1(IMPC)Mbp>/Naa10<em1(IMPC)Mbp>; Naa10<em1(IMPC)Mbp>/Y
- Arl3: Arl3<Gt(OST263303)Lex>/Arl3<Gt(OST263303)Lex> PMID:16565502
- Cd151: Cd151<tm1Lka>/Cd151<tm1Lka> PMID:18787104
- Nphp3: Nphp3<pcy>/Nphp3<pcy> PMID:3712587; Nphp3<pcy>/Nphp3<pcy> PMID:1385849; Nphp3<pcy>/Nphp3<pcy> PMID:1883968; 2 more
- Rrm2b: Rrm2b<Gt(OST85254)Lex>/Rrm2b<Gt(OST85254)Lex> PMID:15723268
- Polr1b: Polr1b<em1(IMPC)Tcp>/Polr1b<+>
- Ryk: Ryk<em1(IMPC)Mbp>/Ryk<+>
- Cln8: Cln8<em1(IMPC)Mbp>/Cln8<em1(IMPC)Mbp>
- Ldb3: Ldb3<tm2b(EUCOMM)Hmgu>/Ldb3<+>
- C1qtnf1: C1qtnf1<em1(IMPC)Mbp>/C1qtnf1<em1(IMPC)Mbp>
- Cimap1d: Cimap1d<tm1.1(KOMP)Vlcg>/Cimap1d<+>
- Gsr: Gsr<em1(IMPC)Mbp>/Gsr<em1(IMPC)Mbp>
- Luc7l: Luc7l<em1(IMPC)Mbp>/Luc7l<em1(IMPC)Mbp>
- Spns3: Spns3<em1(IMPC)Tcp>/Spns3<em1(IMPC)Tcp>
- Abca5: Abca5<em1(IMPC)Ccpcz>/Abca5<em1(IMPC)Ccpcz>
- Larp1: Larp1<em1(IMPC)Mbp>/Larp1<+>
- Marchf3: Marchf3<tm1b(EUCOMM)Hmgu>/Marchf3<tm1b(EUCOMM)Hmgu>
- G6pc1: G6pc1<tm1Jyc>/G6pc1<tm1Jyc> PMID:8640227; G6pc1<em1Jyc>/G6pc1<em1Jyc> PMID:33359667
- Ubtf: Ubtf<em1(IMPC)Mbp>/Ubtf<+>
- Zfp354a: Zfp354a<em1(IMPC)Mbp>/Zfp354a<em1(IMPC)Mbp>
- Pgbd5: Pgbd5<em1(IMPC)Tcp>/Pgbd5<em1(IMPC)Tcp>
- Rgl1: Rgl1<em1(IMPC)Mbp>/Rgl1<+>
- Ptcd2: Ptcd2<Gt(RRF537)Byg>/Ptcd2<Gt(RRF537)Byg> PMID:18729827
- Gdf10: Gdf10<tm2b(KOMP)Wtsi>/Gdf10<tm2b(KOMP)Wtsi>
- Psma8: Psma8<em1(IMPC)Tcp>/Psma8<em1(IMPC)Tcp>
- Sdccag8: Sdccag8<Gt(OST40418)Lex>/Sdccag8<Gt(OST40418)Lex> PMID:24722439; Sdccag8<em1Lji>/Sdccag8<em1Lji> PMID:35503560; Sdccag8<em2Lji>/Sdccag8<em2Lji> PMID:35503560
- Ncf1: Ncf1<em1(IMPC)Mbp>/Ncf1<em1(IMPC)Mbp>
- Bex3: Bex3<em1(IMPC)Mbp>/Y
- Wdr11: Wdr11<em1(IMPC)Mbp>/Wdr11<+>
- Zfp236 (zinc finger protein 236): Zfp236<em1(IMPC)Mbp>/Zfp236<+>
- Sptan1: Sptan1<em1(IMPC)Mbp>/Sptan1<+>
- Lmod3: Lmod3<em1(IMPC)Mbp>/Lmod3<+>
- Vrk3: Vrk3<em1(IMPC)Mbp>/Vrk3<em1(IMPC)Mbp>
- Sfmbt2: Sfmbt2<em1(IMPC)Mbp>/Sfmbt2<+>
- Gpr155: Gpr155<em1(IMPC)Mbp>/Gpr155<em1(IMPC)Mbp>
- Slit2: Slit2<em1(IMPC)Mbp>/Slit2<+>
- Zc3h8: Zc3h8<em1(IMPC)Ccpcz>/Zc3h8<+>
- Pkhd1 (polycystic kidney and hepatic disease 1): Pkhd1<tm1.1Ggg>/Pkhd1<tm1.1Ggg> PMID:17575307

Further genes annotated to more specific terms (90):
Aadacl4 Abcc2 Agl Agt Ank1 Ankrd26 Ap4e1 Asb7 Atp12a Bckdk Bsg Caskin2 Cav1 Cdkn1a Cdkn1b Chfr Clstn3 Coa6 Col4a3 Cxcr2 Cyp11b1 Dguok Dock11 Dzip1l Elmod1
Etv6 Ezh2 F10 Fabp2 Fads1 Fam120c Fbxo41 Fdx2 Fkbp5 Gdf15 Gdnf Gja8 Grm6 Gstk1 Gstz1 Hcls1 Hipk2 Hp Ids Invs Ism1 Klf3 Krt34 Krtap17-1 Krtap9-5
Lcn2 Lhcgr Lipe Loricrin Lrrk2 Lyst Lztr1 Mapkbp1 Marveld2 Marveld3 Mbd6 Mgp Mid1ip1 Mpv17 Myo1g Notum Oca2 Plppr5 Ppargc1a Pramel17 Prep Pstpip1 Rab32 Rbmx Rdh1
Rmrp Siglec1 Sik1 Spin4 Tcirg1 Thoc1 Tmem115 Tmem263 Trak1 Whrn Xrcc5 Xylt2 Zbed6 Zmpste24 Zzef1
